small adrenal glands
Mus musculus (genes given as human orthologs), Harmonizome dataset MPO Gene-Phenotype Associations

Developmental hypoplasia of the adrenal glands. (Human Phenotype Ontology, HP_0000835)

Link: http://www.informatics.jax.org/searches/Phat.cgi?id=MP:0002768
Set type: phenotype
Association: gene-phenotype associations from phenotyping studies of knockout mice
Measurement: association by various assays depending on phenotype

Genes (15):
ACD, AVPR1B, B4GALT1, CRHR1, CXCR2, CYP11A1, FOXD1, HMGA2, MC2R, NR3C1, NR5A1, PBX1, POMC, SERP1, TBX19
